Organism: Xenopus laevis
Source: Gene Ontology annotations
Aspect: cellular component
Evidence codes: IEA electronic annotation

Genes annotated directly (2):
- aqp8.L (aquaporin 8 L homeolog): located in, IEA
- aqp8.S (aquaporin 8 S homeolog): located in, IEA

GO term: smooth endoplasmic reticulum membrane
The lipid bilayer surrounding the smooth endoplasmic reticulum.
Identifier: GO:0030868
Synonyms: SER membrane; smooth ER membrane
Parent terms: is a endoplasmic reticulum membrane; is a bounding membrane of organelle; part of smooth endoplasmic reticulum
